# asphyxiating thoracic dystrophy 5

Organism: Danio rerio
Source: Alliance of Genome Resources disease annotations
Evidence codes: IEA electronic annotation

An asphyxiating thoracic dystrophy that has material basis in homozygous mutation in the WDR19 gene on chromosome 4p14.

Associated genes (1):
- wdr19 (WD repeat domain 19): implicated via orthology, IEA based on WDR19 (Hsa)

Identifier: DOID:0110089
Synonyms: ATD5; short-rib thoracic dysplasia 5 with or without polydactyly; SRTD5
Parent terms: is a asphyxiating thoracic dystrophy; is a autosomal recessive disease; is a respiratory failure
